KEGG_MEDICUS_REFERENCE_ENHANCEMENT_OF_NIPBL_LOADING
Homo sapiens, MSigDB 2026.2.Hs, KEGG MEDICUS pathways

Pathway Definition from KEGG: H3K27ac == BRD4 == NIPBL. Enhancement of NIPBL loading. Pathway ID: N01813. Pathway type: Reference. Pathway class: nt06512 Chromosome cohesion and segregation.

Exact source: N01813

Members (6):
- H3C1 (H3 clustered histone 1)
- H3-3B (H3.3 histone B)
- H3-3A (H3.3 histone A)
- BRD4 (bromodomain containing 4)
- NIPBL (NIPBL cohesin loading factor)
- H3C2 (H3 clustered histone 2)
